# regulation of G1/S transition of mitotic cell cycle (GO:2000045)

Organism: Rattus norvegicus
Source: miEAA, GO Annotations indirect mature

microRNAs (6):
- rno-miR-322-5p
- rno-miR-34a-5p
- rno-miR-26b-5p
- rno-miR-221-3p
- rno-miR-16-5p
- rno-miR-222-3p
